Organism: Candida albicans SC5314
Source: Gene Ontology annotations
Aspect: cellular component
Evidence codes: IBA biological aspect of ancestor; IEA electronic annotation; TAS traceable author statement

Genes annotated directly (3):
- CAALFM_C107810CA (uncharacterized protein): part of, IEA
- CGA1: part of, IEA
- TAF12: part of, TAS PMID:28275052; IEA; IBA

Genes annotated directly: part of, IBA (13):
CAALFM_C210680WA, TAF4, TAF19, TAF10, TAF145, CAALFM_C503830CA, TAF14, TSM1, CAALFM_C303930WA, TAF12L, TAF60, CAALFM_CR04450CA, CAALFM_C202500WA

GO term: transcription factor TFIID complex
A complex composed of TATA binding protein (TBP) and TBP associated factors (TAFs); the total mass is typically about 800 kDa. Most of the TAFs are conserved across species. In TATA-containing promoters for RNA polymerase II (Pol II), TFIID is believed to recognize at least two distinct elements, the TATA element and a downstream promoter element. TFIID is also involved in recognition of TATA-less Pol II promoters. Binding of TFIID to DNA is necessary but not sufficient for transcription initiation from most RNA polymerase II promoters.
Identifier: GO:0005669
Parent terms: is a RNA polymerase II transcription regulator complex; part of RNA polymerase II, holoenzyme
